RBMS3-AS1
Homo sapiens, Enrichr library lncHUB lncRNA Co-Expression

Set type: genes whose expression correlates most with the named gene across public RNA-seq samples
Resource: https://amp.pharm.mssm.edu/lnchub/

Genes (100):
AFG2A, OR56B1, ATXN3L, SPMIP2, NOTCH2NLA, ZNF780B, FER, ATM, PURA, VPS13A, TAS2R19, ANKAR, WDR74, SLC9C1, TAS2R50, RO60, TAS2R43, VPS13C, OR1L6, TAS2R20, INO80D, TAS2R31, DNAJB14, PBOV1, ANKRD36C,
SFT2D2, TRIM13, DDI1, OCLM, RBMS3, CCDC7, RICTOR, TVP23C, CCDC144A, ANKRD61, TAS2R13, OR52E6, GCNT7, ZNF451, MBD5, UBN2, ADAM20, ANKRD36B, VPS13B, BDP1, KMT2C, SPATA31G1, OR52E4, HAPSTR1, TAS2R4,
ZNF460, BIRC6, AGO3, CHD9, NFAT5, PLEKHA3, CDR1, ZDHHC21, ZBTB20, VMP1, MAP3K2, DNAH11, KIAA0825, CPLANE1, TAS2R30, TAS2R46, CC2D2B, N4BP2L2, IL5, SMAD2, ZBTB37, ZNF407, GLIPR1L1, ZC3H6, GPR82,
GDAP2, SHPRH, GPR52, PHC3, BRWD1, TAS2R3, MON2, OR52E8, RC3H1, OR52N1, ERCC6L2, FAT4, USP45, PTAR1, OR52E5, C11orf65, SPDYE5, ZNF484, ZNF483, SREK1, BLTP1, SNX13, ANKRD36, ATXN1, POU5F2
